Organism: Homo sapiens
Source: ChEA3 tissue library, endocrine glands
Content: genes co-expressed with the factor in samples of this tissue

Co-expressed genes (300):
C1GALT1P3 DUX4L46 RP11-358N4.3 CH17-13I23.2 MTND5P3 RP11-160C18.4 RP11-25C15.1 RFKP2 TRMT112P7 FAM166AP2 RP11-635O16.1 FAM90A21P TUBB4BP5 PYHIN5P LPCAT2BP AC092421.1 CTD-2267G17.2 RP11-348A7.1 CRISP1 XXBAC-B476C20.10 RPSAP62 SRIP1 OR4K14 OR10K1 OR51F3P
IFNA16 CLUHP5 CTC-360J11.7 CEND1P1 TSEN15P1 TSPY8 OR8K5 OR8D4 TSPY2 RP11-20B24.3 VN1R76P TSPY3 AC084121.17 RP11-147B8.4 SLAMF9 PUDPP1 SPPL2C SPMAP1 CTBP2P7 RP11-126O22.6 TMEM89 RP11-85L21.5 RP11-368M16.10 TSPY10 C3P1
AC023274.6 CFHR5 RP11-366M4.18 RP11-126O22.7 CTC-499B15.1 AC006466.5 OR13C9 PPP1R26P5 RP11-366M4.8 FAM166AP3 ASNSP6 ABCD1P3 RP11-504E21.1 NPAS4 SNRPFP2 AZGP1P2 SLC22A12 HMGB3P5 PPP1R26P2 HM190170.1 OR4C15 IFNA4 ENO1P2 SPATA31D2P HTR1B
CTD-2126E3.5 OR7E15P CTD-3088G3.4 RP11-561N12.5 RP11-347H15.2 KRTAP5-8 RP11-679I18.4 MROH3P PLA2G2F TAS2R62P OR52B3P OR1G1 AC027124.2 GAGE10 LL0XNC01-116E7.5 DNM1P48 OR2T11 RP11-44F14.4 PDX1 RP11-546B8.6 PADI6 MARK2P13 ZSWIM5P1 OR10G5P RP11-378I6.2
REXO1L4P AK4P2 VAX1 CTD-2022H16.1 IMPDH1P6 ZEB2P1 RP11-67H24.1 ZSWIM5P2 ESRRAP1 CH507-154B10.3 AC005014.5 OR6B1 PTBP1P RPL31P52 CYP4F34P TP53TG3E MRPS21P8 RP11-391J13.1 RP11-1084J3.1 RP11-3J11.1 GAS2L2 RP11-96K14.1 RP11-613H2.3 OR7E115P PRB1
TMCO5A RP11-681L4.2 RP11-331F4.1 ATOH1 PCMTD1P7 RP5-1059H15.1 RP11-434C1.5 AC136616.1 FRG2LP AHCYP4 RP11-379K17.5 CTB-50L17.2 AADACL3 GUSBP10 RP11-536C10.11 SMARCE1P5 POM121L10P UNC93A DUX4L34 RP11-597A11.4 PPP2R2DP1 ITM2BP1 SLC38A8 CIMIP7 RP11-306K13.1
KIF2B RP11-184C23.4 CCT4P1 TRIM49D2 MGAT4D FUNDC2P4 KCNH4 KRT8P7 RP11-108N13.1 RP11-1325J9.1 RP11-351I21.6 TRIM49D1 TBC1D3P6 SNX33P1 RP11-690C23.4 HMGA1P7 RP11-108B14.4 OR3A2 RP11-323I15.2 SPDYE20P LMX1A RBM22P5 RP11-451O13.1 RIMKLBP1 KRT8P47
OR5P1P IL22RA2 CCIN DUSP29 OR5AW1P RP11-213G2.5 GS1-304P7.2 RP11-548K12.4 SLC25A5P6 TBX10 RP11-19G24.2 SSX7 LCE1E RP11-384B12.3 TRPC3 OR7E111P AZGP1P1 RP11-378J18.6 OR7E140P C4orf50 RP11-163O19.3 CTD-2224J9.7 PRAMEF5 H1-8 AFG3L2P1
OR5B2 SPATC1 ZSWIM5P3 CYP4F2 RPS5P2 RP11-548K12.3 RP11-83A24.1 RP11-9M16.3 TP53TG3C COL6A4P2 SDCBPP2 CCDC63 USP17L7 RP11-694I15.7 RP11-807H22.6 CTD-2110K23.1 SERBP1P3 DUX4 AC112198.1 LGALS16 DUSP8P2 PPP1R10P1 SNAI3 RP11-744H18.1 CYP2G2P
AF131216.1 RP11-74E24.2 AC087499.5 SCOCP1 CIMAP2 CTD-2517O10.5 PGC PTMAP1 DUX4L37 CTD-2119L1.1 KCTD9P2 PPP6R2P1 CHRM1 MAFIP GUCY2GP FAM194C RP11-9E13.4 MYF5 GARIN1A LDHAL6DP PFKFB1 NPB RP11-287J9.1 OR7E4P C16orf90
CTD-2272G21.2 RP11-71B7.1 IGFL1P1 CEACAMP1 SSX6P RLBP1 ARMH1 OR10H4 NCAN PIGZ NLRP6 RP11-176H8.3 GRID2IP USP17L8 OLFM3 ISX CTA-292E10.7 RPL21P24 PDIA2 SNRPCP14 RP11-561O4.1 PRR23D2 RPL21P1 RP11-506H20.2 TERT
DRD5P1 NOX3 SSX4 SSX4B USP17L20 MICD TP53TG3F UNC93B7 RP1-209B5.2 RPL34P6 DLK2 AC006987.6 KRT8P32 RP11-576C12.1 RP11-378J18.10 FAM197Y2 FXYD4 FEN1P1 GOLGA6C CLEC18B GLP2R HOXA2 RP11-173M1.5 GJC3 OR7E126P

Transcription factor: ETV3L (ETS variant transcription factor 3 like)
